Disease: Autosomal recessive hereditary chronic pancreatitis
Species: Homo sapiens
Database: Orphanet rare diseases and associated genes
Identifier: ORPHA:700124
Parent terms: is a Rare pancreatic disease; is a Genetic pancreatic disease

Associated genes (2):
- CFTR (CF transmembrane conductance regulator): candidate gene tested, (not yet assessed) PMID:22572128
- SPINK1 (serine peptidase inhibitor Kazal type 1): disease-causing germline mutation(s) (loss of function), PMID:17274009
